adult ensheathing glial cell
Drosophila melanogaster, Alliance of Genome Resources curated wild-type expression

Glial cell of the adult central nervous system that elaborates along the outer surface of its associated neuropil. Glia of this class may also surround neuropil bundles such as commissures or tracts. There are over 1000 of these in the adult central nervous system, some of which are descendants of larval ensheathing glia (Pogodalla et al., 2021).

Identifier: FBbt:00100504
Synonyms: adult EG; adult ensheathing neuropil associated glial cell; adult fibrous lamellar neuropil associated glial cell; adult neuropil ensheathing glial cell
Parent terms: is a ensheathing glial cell; is a adult neuropil glial cell
Child terms with annotated genes: adult synaptic neuropil ensheathing glial cell (21); adult tract neuropil ensheathing glial cell (4); adult optic lobe ensheathing glial cell (27)

Genes expressed here (27):
- rumpel (rumpel): (pharate adult stage P9, in situ reporter) PMID:35225404; (pharate adult stage P14, in situ reporter) PMID:35225404; 17 more
- sotv (sister of tout-velu): (adult stage, in situ reporter)
- RabX1 (RabX1): (adult stage, in situ reporter) PMID:22844416
- RabX6 (RabX6): (adult stage, in situ reporter) PMID:22844416
- Rab14 (Rab14): (adult stage, in situ reporter) PMID:22844416
- drpr (draper): (adult stage, in situ reporter) PMID:25369313; (adult stage, immunohistochemistry) PMID:25369313
- Rab7 (Rab7): (adult stage, in situ reporter) PMID:22844416
- Rab35 (Rab35): (adult stage, in situ reporter) PMID:22844416
- Rab18 (Rab18): (adult stage, in situ reporter) PMID:22844416
- Rab9 (Rab9): (adult stage, in situ reporter) PMID:22844416
- Rab5 (Rab5): (adult stage, in situ reporter) PMID:22844416
- Rab6 (Rab6): (adult stage, in situ reporter) PMID:22844416
- Rab10 (Rab10): (adult stage, in situ reporter) PMID:22844416
- Rab39 (Rab39): (adult stage, in situ reporter) PMID:22844416
- Rab19 (Rab19): (adult stage, in situ reporter) PMID:22844416
- Rab21 (Rab21): (adult stage, in situ reporter) PMID:22844416
- Rab8 (Rab8): (adult stage, in situ reporter) PMID:22844416
- Rab23 (Rab23): (adult stage, in situ reporter) PMID:22844416
- Rab4 (Rab4): (adult stage, in situ reporter) PMID:22844416
- ITP (Ion transport peptide): (adult stage, in situ reporter) PMID:30799021
- Rab2 (Rab2): (adult stage, in situ reporter) PMID:22844416
- Eaat1 (Excitatory amino acid transporter 1): (adult stage, in situ reporter) PMID:28564598
- Rab1 (Rab1): (adult stage, in situ reporter) PMID:22844416
- Rab11 (Rab11): (adult stage, in situ reporter) PMID:22844416
- Rab30 (Rab30): (adult stage, in situ reporter) PMID:22844416
- SPARC (Secreted protein, acidic, cysteine-rich): (pupal stage P6, in situ reporter) PMID:28674010; (pharate adult stage P9, in situ reporter) PMID:28674010; 2 more
- htl (heartless): (pharate adult stage P8, in situ reporter) PMID:28674010; (pupal stage P6, in situ reporter) PMID:28674010; 1 more

Further genes annotated to more specific terms (12):
alrm, dimm, Dmtn, gcm, hoe1, lama, not, nrv2, Ntan1, Rab3, Vdup1, vkg
